Organism: Homo sapiens
Source: Harmonizome
gene-disease co-occurrence scores from text-mining biomedical abstracts

GP6, GP5, PGR, ESR1 (cervical adenosarcoma; A cervical carcinosarcoma that is located_in the cervix. (Human Disease Ontology, DOID_4111))
FOXE3, CRYGB, HMOX2, PAX6, PAX2 (congenital aphakia; OMIM mapping confirmed by DO. [SN]. (Human Disease Ontology, DOID_11367))
PPA1, RAG1 (baylisascariasis; A parasitic helminthiasis infectious disease that involves parasitic infection of the intestine caused by the larvae of Baylisascaris procyonis, which can invade the spinal cord, brain, and eye of humans, resulting in permanent neurologic damage, blindness, or death. (Human Disease Ontology, DOID_0050259))
PSPH (psph deficiency; A serine deficiency that has_material_basis_in deficiency of phosphoserine phosphatase impeding the synthesis of L-serine. (Human Disease Ontology, DOID_0050724))
VEGFA (pediatric angiosarcoma; An angiosarcoma that affects children. (Human Disease Ontology, DOID_4505))
INS (erythrasma)
GNRH1 (eunuchism; A hypogonadism that is characterized by the lack of mature male germ cells and testicular hormones. (Human Disease Ontology, DOID_5003))
IL5 (mansonelliasis; A filariasis that involves parasitic infection by the nematodes Mansonella ozzardi or Mansonella perstans, which reside in the skin or body cavities. The nematode is transmitted through the bite of midges and blackflies. (Human Disease Ontology, DOID_1081))
BRCA1, BRCA2, PGR (nosophobia; A specific phobia that involves an irrational fear of contracting a disease. (Human Disease Ontology, DOID_0060048))
CD68 (lactocele)
TTR (paramyloidosis)
AFM, PGR, CD34 (trigonitis)
DHX9, LCAT, PER1 (pseudopterygium)
TCN2, IFNA1 (fasciolopsiasis; A parasitic helminthiasis infectious disease that involves parasitic infection of the intestine by Fasciolopsis buski. The symptoms include diarrhea, abdominal pain, fever, ascites, anasarca and intestinal obstruction. (Human Disease Ontology, DOID_888))
MEFV, GET4, LYZ, PCLAF, CSN1S1, FN1 (erysipeloid; A primary bacterial infectious disease that results_in infection located_in skin, has_material_basis_in Erysipelothrix rhusiopathiae, which is transmitted_by contact with infected animals. The infection has_symptom redness of skin, has_symptom tenderness of skin and has_symptom warmth of skin. (Human Disease Ontology, DOID_0050061))
KDELR1, CELA3B, APP (actinobacillosis; A commensal bacterial infectious disease that results_in infection, has_material_basis_in Actinobacillus ureae, which is a commensal of the human respiratory tract. The pathogen causes meningitis, endocarditis, bacteremia, atrophic rhinitis, bronchitis, pneumonia, conjunctivitis, peritonitis, and otitis media. (Human Disease Ontology, DOID_4974))
EPGN, GPI (dicrocoeliasis; A parasitic helminthiasis infectious disease that involves parasitic infection of the bile ducts of the liver by Dicrocoelium dendriticum. The symptoms include cholecystitis, liver abscesses and upper abdominal pain. (Human Disease Ontology, DOID_1219))
GORAB, FAM20A, SOST, ACP3, MMP2, MMP9 (hypercementosis)
KHDRBS3, SLC4A4, CBS, ITGA2, GNRH1 (transvestism)
MFGE8, APOE (simultanagnosia; An agnosia that is a loss of the ability to recgonize a whole image or scene while retianing the ability to recognize objects or details in their visual field one at a time. (Human Disease Ontology, DOID_0060148))
GP6, GP5, BIRC5, TP53, PGR, ESR1 (cervical carcinosarcoma)
ADD2, EPGN (capillariasis; A parasitic helminthiasis infectious disease that involves infection of the intestine, liver and lungs caused by Capillaria species. (Human Disease Ontology, DOID_12474))
HNMT, CRP (heel spur; An exostosis that results_in an abnormal growth located_in calcaneus. (Human Disease Ontology, DOID_210))
ACP3, CAT (balantidiasis; A parasitic protozoa infectious disease involving infection caused by Balantidium coli. The trophozoites are capable of attacking the intestinal epithelium, creating ulcers and causing bloody diarrhea. The infectiou has_symptom cramping, has_symptom abdominal pain, has_symptom nausea and has_symptom foul breath. (Human Disease Ontology, DOID_12386))
GATA4 (pyromania; An impulse control disorder that involves the uncontrollable impulse to repeatedly set fires with no obvious motive. (Human Disease Ontology, DOID_12402))
KRT5, SLC2A1, KRT7, LYZ (ceruminoma)
CD3D, CD3G, JAK3, TRAC (cd3delta deficiency; A severe combined immunodeficiency that is characterized by the absence of T cells but normal numbers of B cells. CD3D is essential for T cell development. (Human Disease Ontology, DOID_0060016))
BCHE (hypodermyiasis; A myiasis that involves parasitic infestation of warble flies of the genus Hypoderma, on cattle and deer and Dermatobia hominis on humans. The larvae of human botfly, Dermatobia hominis, feed in a subdermal cavity causing cutaneous swellings on the body or scalp that may produce discharges and be painful. (Human Disease Ontology, DOID_12926))
EGR3, IBSP, LAX1, COMP, PRRC2A, ACE (chondromalacia patellae; OMIM mapping confirmed by DO. [SN]. (Human Disease Ontology, DOID_13357))
BCL6 (heart lymphoma)

Collection: DISEASES Text-mining Gene-Disease Association Evidence Scores
